Organism: Homo sapiens
Source: Probes & Drugs

Targets (12):
- ALDH1A1 (aldehyde dehydrogenase 1 family member A1): biochemical pActivity 5.1
- CYP1A2 (cytochrome P450 family 1 subfamily A member 2): biochemical pActivity 5.3
- CYP2C19 (cytochrome P450 family 2 subfamily C member 19): biochemical pActivity 5.65
- CYP2C9 (cytochrome P450 family 2 subfamily C member 9): biochemical pActivity 4.9
- CYP2D6 (cytochrome P450 family 2 subfamily D member 6 (gene/pseudogene)): biochemical pActivity 4.85
- CYP3A4 (cytochrome P450 family 3 subfamily A member 4): biochemical pActivity 5.6
- FTL (ferritin light chain): biochemical pActivity 4.9
- GAA (alpha glucosidase): biochemical pActivity 4.82
- KDM4E (lysine demethylase 4E): biochemical pActivity 5.45
- KMT2A (lysine methyltransferase 2A): biochemical pActivity 4.85
- MAPT (microtubule associated protein tau): biochemical pActivity 4.85
- MEN1 (menin 1): biochemical pActivity 4.85

Compound: PD226065
